Organism: Homo sapiens
Source: Enrichr library Rummagene signatures
Set type: gene sets mined from supplementary tables of open-access papers
Resource: https://rummagene.com/

Labelled up (20):
- ABCA1 (ATP binding cassette subfamily A member 1)
- CACNB3 (calcium voltage-gated channel auxiliary subunit beta 3)
- CARD9 (caspase recruitment domain family member 9)
- CDC42BPB (CDC42 binding protein kinase beta)
- HTT (huntingtin)
- MALT1 (MALT1 paracaspase)
- MYO10 (myosin X)
- NFASC (neurofascin)
- NNAT (neuronatin)
- NPAS2 (neuronal PAS domain protein 2)
- PTGER2 (prostaglandin E receptor 2)
- PTPRM (protein tyrosine phosphatase receptor type M)
- PTPRS (protein tyrosine phosphatase receptor type S)
- RERE (arginine-glutamic acid dipeptide repeats)
- SIPA1L3 (signal induced proliferation associated 1 like 3)
- STAT6 (signal transducer and activator of transcription 6)
- TESK2 (testis associated actin remodelling kinase 2)
- TRIM8 (tripartite motif containing 8)
- UGCG (UDP-glucose ceramide glucosyltransferase)
- ZSWIM8 (zinc finger SWIM-type containing 8)

Gene set: PMC9538974-JCB 202111137 TableS3.xlsx-AD16 EX527 Up Genes GO BP-Unnamed 98
Study: PMC9538974
